# abnormal neural plate morphology

Organism: Mus musculus (genes given as human orthologs)
Source: Harmonizome dataset MPO Gene-Phenotype Associations
Set type: phenotype
Association: gene-phenotype associations from phenotyping studies of knockout mice
Measurement: association by various assays depending on phenotype

any structural anomaly of the flat, thickened layer of ectodermal cells in the neuroectodermal area of the embryo's dorsal surface that develops into the neural tube and neural crest (Mammalian Phenotype Ontology, MP_0005657)

Genes (24):
VANGL2 QKI SSBP3 CHMP5 GNB1 DISP1 FURIN TCOF1 LDB1 AXIN2 EPB41L5 CFL1 FOXH1 JARID2 ZIC3 HIRA ZIC2 NOG SMO FGFR1 ZEB2 CHRD POGLUT1 PNPLA6

Link: http://www.informatics.jax.org/searches/Phat.cgi?id=MP:0005657
